Organism: Homo sapiens
Source: DisGeNET, all sources
Class: Congenital Abnormality

Score 0.1 to 0.3 (121):
- CCNQ (cyclin Q)
- APC (APC regulator of Wnt signaling pathway)
- ATP6V1B2 (ATPase H+ transporting V1 subunit B2)
- BCR (BCR activator of RhoGEF and GTPase)
- BMP4 (bone morphogenetic protein 4)
- BRCA1 (BRCA1 DNA repair associated)
- BRCA2 (BRCA2 DNA repair associated)
- COL7A1 (collagen type VII alpha 1 chain)
- CREBBP (CREB binding lysine acetyltransferase)
- CRKL (CRK like proto-oncogene, adaptor protein)
- CRMP1 (collapsin response mediator protein 1)
- DYRK1A (dual specificity tyrosine phosphorylation regulated kinase 1A)
- EFNB1 (ephrin B1)
- MEGF8 (multiple EGF like domains 8)
- ERCC4 (ERCC excision repair 4, endonuclease catalytic subunit)
- EVC (EvC ciliary complex subunit 1)
- FANCA (FA complementation group A)
- FANCC (FA complementation group C)
- FANCD2 (FA complementation group D2)
- FANCE (FA complementation group E)
- FANCB (FA complementation group B)
- FANCF (FA complementation group F)
- FANCG (FA complementation group G)
- FBLN1 (fibulin 1)
- GPC4 (glypican 4)
- FGFR1 (fibroblast growth factor receptor 1)
- FGFR2 (fibroblast growth factor receptor 2)
- FLI1 (Fli-1 proto-oncogene, ETS transcription factor)
- FLII (FLII actin remodeling protein)
- FLNA (filamin A)
- GJA1 (gap junction protein alpha 1)
- GPC3 (glypican 3)
- GLI3 (GLI family zinc finger 3)
- HOXD13 (homeobox D13)
- IRF6 (interferon regulatory factor 6)
- KCNJ2 (potassium inwardly rectifying channel subfamily J member 2)
- LIG4 (DNA ligase 4)
- LRP4 (LDL receptor related protein 4)
- MEF2C (myocyte enhancer factor 2C)
- KMT2A (lysine methyltransferase 2A)
- ROR2 (ROR family WNT receptor 2)
- PIK3CA (phosphatidylinositol-4,5-bisphosphate 3-kinase catalytic subunit alpha)
- MAPK1 (mitogen-activated protein kinase 1)
- NECTIN1 (nectin cell adhesion molecule 1)
- RAD21 (RAD21 cohesin complex component)
- RAD51 (RAD51 recombinase)
- RAD51C (RAD51 paralog C)
- SALL1 (spalt like transcription factor 1)
- SC5D (sterol-C5-desaturase)
- SHH (sonic hedgehog signaling molecule)
- SMO (smoothened, frizzled class receptor)
- TBX15 (T-box transcription factor 15)
- TFAP2B (transcription factor AP-2 beta)
- TWIST1 (twist family bHLH transcription factor 1)
- WNT7A (Wnt family member 7A)
- WNT10B (Wnt family member 10B)
- XRCC2 (X-ray repair cross complementing 2)
- SMC1A (structural maintenance of chromosomes 1A)
- CUL4B (cullin 4B)
- TP63 (tumor protein p63)
- SMC3 (structural maintenance of chromosomes 3)
- NOG (noggin)
- IFT140 (intraflagellar transport 140)
- HDAC4 (histone deacetylase 4)
- BMS1 (BMS1 ribosome biogenesis factor)
- FIG4 (FIG4 phosphoinositide 5-phosphatase)
- CD96 (CD96 molecule)
- SF3B4 (splicing factor 3b subunit 4)
- MAD2L2 (mitotic arrest deficient 2 like 2)
- DEAF1 (DEAF1 transcription factor)
- TBR1 (T-box brain transcription factor 1)
- RAI1 (retinoic acid induced 1)
- IQSEC2 (IQ motif and Sec7 domain ArfGEF 2)
- GRIP1 (glutamate receptor interacting protein 1)
- NIPBL (NIPBL cohesin loading factor)
- SIN3A (SIN3 transcription regulator family member A)
- AUTS2 (activator of transcription and developmental regulator AUTS2)
- TCTN3 (tectonic family member 3)
- IFT172 (intraflagellar transport 172)
- PHGDH (phosphoglycerate dehydrogenase)
- UBE2T (ubiquitin conjugating enzyme E2 T)
- TBX22 (T-box transcription factor 22)
- DACT1 (dishevelled binding antagonist of beta catenin 1)
- DYNC2LI1 (dynein cytoplasmic 2 light intermediate chain 1)
- OTUD6B (OTU deubiquitinase 6B)
- RAB23 (RAB23, member RAS oncogene family)
- RIPK4 (receptor interacting serine/threonine kinase 4)
- DLL4 (delta like canonical Notch ligand 4)
- NSUN2 (NOP2/Sun RNA methyltransferase 2)
- DYNC2I1 (dynein 2 intermediate chain 1)
- FANCL (FA complementation group L)
- RFWD3 (ring finger and WD repeat domain 3)
- SETD5 (SET domain containing 5)
- FANCI (FA complementation group I)
- HDAC8 (histone deacetylase 8)
- SALL4 (spalt like transcription factor 4)
- ARHGAP31 (Rho GTPase activating protein 31)
- IFT80 (intraflagellar transport 80)
- FANCM (FA complementation group M)
- WDR19 (WD repeat domain 19)
- SMOC1 (SPARC related modular calcium binding 1)
- LMBR1 (limb development membrane protein 1)
- NXN (nucleoredoxin)
- PORCN (porcupine O-acyltransferase)
- CPLANE1 (ciliogenesis and planar polarity effector complex subunit 1)
- DYNC2H1 (dynein cytoplasmic 2 heavy chain 1)
- PALB2 (partner and localizer of BRCA2)
- TTC21B (tetratricopeptide repeat domain 21B)
- FRAS1 (Fraser extracellular matrix complex subunit 1)
- BRIP1 (BRCA1 interacting DNA helicase 1)
- SLX4 (SLX4 structure-specific endonuclease subunit)
- DYNC2I2 (dynein 2 intermediate chain 2)
- TICRR (TOPBP1 interacting checkpoint and replication regulator)
- NEK9 (NIMA related kinase 9)
- TWIST2 (twist family bHLH transcription factor 2)
- B3GLCT (beta 3-glucosyltransferase)
- ARL6IP6 (ARF like GTPase 6 interacting protein 6)
- CEP120 (centrosomal protein 120)
- FREM2 (FRAS1 related extracellular matrix 2)
- KIF7 (kinesin family member 7)
- BHLHA9 (basic helix-loop-helix family member a9)

Score below 0.1, mostly text-mined (7):
NEDD4L, IDSP1, PRKN, CUP2Q35, AKTIP, MUL1, CBLL2

Disease: Syndactyly of the toes
UMLS: C0265660
